# CHiP GCN5-20946988

Organism: Mus musculus
Source: Enrichr library ESCAPE
Set type: gene sets from embryonic stem cell studies: binding targets, perturbation responses, interactions and screen hits
Resource: http://www.maayanlab.net/ESCAPE/

Genes (315):
1110059E24Rik, 1700030K09Rik, 1810014F10RIK, 2610028H24Rik, 41154, Abhd17b, AI662250, AI847670, Amh, Amt, Anapc15, Angel2, Anln, Ano6, Armc9, Asic1, Ate1, Atp5f1a, Atp5pb, Atp9b, AU023871, BC002059, BC016201, BC024479, BC051227,
BC055324, Bckdk, Bcl2l11, Bcl7c, Bet1l, C1ql4, C1qtnf12, C80008, Ca15, Cabcoco1, Calr, Calr3, Caml, Carmil1, Ccdc159, Ccdc28a, Cct4, Cd68, Cdc25c, Ceacam18, Cenpl, Cep89, Chpf, Chst5, Ciart,
Cilk1, Cisd1, Clic4, Cnih4, Cort, Creb3, Csnk1a1, Csnk1d, Cstf2t, Ctf1, Cyb5r1, Cyb5rl, Dapk3, Dars2, Dcaf7, Ddb1, Ddx11, Ddx17, Det1, Cit, Dhps, Dnajc22, Dtl, Dtx4, Dtymk,
Dusp6, E130006D01Rik, E2f3, Edn1, Eef1g, Eef2, Eif3g, Eif4a1, Eif4a2, Eif5, Elmo1, Ermardl2, Ewsr1, F830045P16Rik, Faap24, Fam53c, Fbxl19, Fbxo9, Fgl2, Fmc1, Foxb1, Foxn2, Fsd2, Gen1, Get4,
Gfm2, Ggt5, Gjb6, Glul, Gpa33, Gpha2, Gpx2, Grk4, Grk6, Gse1, Gtf2f2, H1f1, H2ac18, H2ac19, H2ac4, H2al2a, H2bc18, H3c1, H3c13, H3c14, H3c15, H3c2, H3c3, H3c6, H3f3b,
H4c1, H4c14, H4c2, Hacd2, Haus1, Hcrtr2, Hdlbp, Heatr3, Hoxc12, Hsd11b2, Ier2, Ifi30, Ift20, Il11ra1, Imp4, Ing5, Ints10, Ints7, Ipmk, Ipp, Iqcg, Kctd11, Klk1b5, Larp1b, Leprotl1,
Lias, Limk2, Lmln, LOC331392, Lrfn4, Lrig3, Lsm4, Ly6g6c, Mab21l2, Maf1, Map2k5, Map4k4, Mc5r, Mettl18, Mpdu1, Mrpl12, Mrpl37, Mrpl39, Msh6, Mt1, Mt2, Naca, Nat10, Ndufa13, Ndufc2,
Nol6, Nop14, Nosip, Nppc, Nr2c2ap, Nrep, Nsa2, Nsun3, Nsun5, Nvl, Oaz1, Ofd1, Or10a49, Or13a21, Otop3, Pak4, Pam16, Pcdha3, Pcdha4, Pcdha6, Pcdha7, Pcdhga8, Pcdhgb4, Pcgf3, Pcna,
Pcnt, Pex10, Phactr1, Phospho2, Plaur, Plekhj1, Plvap, Ppp1r35, Prph, Prrg2, Ptger1, Ptges2, Ptma, Ptp4a1, Rab3d, Rad23a, Ralbp1, Ralgds, Rap2b, Reln, Rhbdd3, Ric8a, Rmdn3, Rnf122, Rnf151,
Rpl18, Rpl18a, Rpl23, Rpl26, Rpl29, Rpl3, Rpl32, Rpl35a, Rpl37a, Rpl8, Rpl9, Rps17, Rps2, Rps3, Rps6, Rps7, Rps9, Sack1e, Saraf, Selenot, Sephs2, Sf3a2, Sf3b1, Sharpin, Shcbp1l,
Siah1a, Slc25a10, Slc25a15, Slc39a2, Slc52a3, Slc5a1, Slc5a5, Smc6, Smg5, Smim8, Snapc5, Sorbs1, Sphk2, Spink4, Spmap1, Spmip8, Stac2, Stard6, Stk11, Sult1d1, Syngr1, Tbrg1, TCTE3, Teddm2, Tesk1,
Tkfc, Tmcc2, Tmem11, Tmem184c, Tmem192, Tmem198, Tmem230, Tmem79, Tnfaip1, Trappc2, Trim28, Trnau1ap, Tspan1, Tssk6, Ttc9c, Tti1, Unk, Upp1, Usp12, Usp48, Usp53, Vangl2, Vdac1, Vma22, Vwa3a,
Wdr77, Whamm, Wrnip1, Xrcc5, Yju2b, Zbtb11os1, Zc3hav1, Zdhhc13, Zdhhc5, Zfp112, Zfyve16, Zhx3, Zng1, Zw10, Zwilch

Study: PMID:20946988
